Organism: Dictyostelium discoideum
Source: Gene Ontology annotations
Aspect: cellular component
Evidence codes: IBA biological aspect of ancestor; IEA electronic annotation; ISS sequence or structural similarity

Genes annotated directly (2):
- vatH (vacuolar ATP synthase subunit H): part of, IEA; IBA
- DDB_G0277971 (vacuolar ATP synthase subunit G): part of, ISS; IBA

Genes annotated directly: part of, IBA (4):
vatE vatB vatC vatA

GO term: vacuolar proton-transporting V-type ATPase, V1 domain
The V1 domain of a proton-transporting V-type ATPase found in the vacuolar membrane.
Identifier: GO:0000221
Synonyms: vacuolar hydrogen ion-transporting ATPase V1 domain
Parent terms: is a proton-transporting V-type ATPase, V1 domain; part of vacuolar proton-transporting V-type ATPase complex
